Organism: Homo sapiens
Source: miEAA, NPInter mature

microRNAs (26):
hsa-miR-1275, hsa-miR-133b, hsa-miR-146a-3p, hsa-miR-146b-5p, hsa-miR-184, hsa-miR-193b-3p, hsa-miR-20a-3p, hsa-miR-214-3p, hsa-miR-216a-3p, hsa-miR-221-3p, hsa-miR-222-3p, hsa-miR-3187-5p, hsa-miR-346, hsa-miR-409-5p, hsa-miR-451a, hsa-miR-489-3p, hsa-miR-501-3p, hsa-miR-502-5p, hsa-miR-512-3p, hsa-miR-532-3p, hsa-miR-542-3p, hsa-miR-613, hsa-miR-615-3p, hsa-miR-637, hsa-miR-665,
hsa-miR-7153-5p

microRNA set: DBNL
